GO term: bis(5'-nucleosyl)-tetraphosphatase (asymmetrical) activity
Species: Saccharomyces cerevisiae S288C
Database: Gene Ontology annotations
Description: Catalysis of the reaction: P(1),P(4)-bis(5'-nucleosyl)tetraphosphate + H2O = NTP + NMP. Acts on bis(5'-guanosyl)-, bis(5'-xanthosyl)-, bis(5'-adenosyl)- and bis(5'-uridyl)-tetraphosphate.
Identifier: GO:0004081
Parent terms: is a bis(5'-nucleosyl)-tetraphosphatase activity
Aspect: molecular function
Evidence codes: IBA biological aspect of ancestor

Genes annotated directly (1):
- HNT2 (bis(5'-adenosyl)-triphosphatase): enables, IBA
